Gene list: Idiopathic pulmonary fibrosis
Species: Homo sapiens
Database: Enrichr library Rare Diseases GeneRIF Gene Lists
Set type: genes associated with a disease
Resource: https://www.ncbi.nlm.nih.gov/gene/about-generif

Genes (155):
WNT5A DEFA1 TP63 TGM2 POSTN MIR29A CXCR4 IL1A TIMP3 AEBP1 FAS EDN1 MMP19 ADAM33 CAV1 ELMOD2 CCN4 SFTPA1 MIR21 SERPINB3 SOCS1 NOX4 FGF9 IL12A ITGB6
ZEB1 CCR7 STN1 CDKN1A FOXO3 MIR26A1 NTRK2 MIF MMP9 ARG1 IL1R1 S100A9 PTX3 DKC1 MIRLET7D HLA-DRB1 PPARG PTGS2 IL1RN BDNF BMPR2 TNF IFNG SCGB1A1 NLRP3
TP53 ABCA3 SFTPA2 CCL18 IL4 IL6 PARN TLR9 F10 AGER CXCL13 SERPINE1 CXCL9 HSPB1 MIR34A F2R IL13RA1 CCL21 SFTPC CD44 IL25 TERC JUN NFE2L2 NOD2
HMGB1 AKT1 TOLLIP TGFBR1 PTEN VEGFA MIR142 KCNN4 MICA CR1 MUC5AC FCGR3B IL10 SMAD3 CXCL12 ANGPT2 MMP7 LOXL2 THY1 MMP3 SFTPD IL17A FCGR2A CTNNB1 CCL2
MMP1 ELN SHH SPINK1 FOSL2 SERPINH1 COL18A1 FHIT GREM1 MIR185 IL13RA2 TSLP MIR200B CCL19 CXCL8 RTEL1 PTK2 IGFBP5 HIF1A ITGA5 AGT FGF1 PRSS1 CXCL10 IL1B
SMAD2 HLA-B TGFB1 IL2 MUC1 CFTR EGFR SPARC DDAH1 STAT3 ACE MUC5B MIR29C WT1 TLR4 TERT IL13 CDKN2A HDAC4 TLR3 TWIST1 HMOX1 CHI3L1 PIK3CA MAPK8
SPP1 FGF7 CST3 WNT7B CCN2
